hereditary spastic paraplegia 18B
Rattus norvegicus, Alliance of Genome Resources disease annotations

A hereditary spastic paraplegia 18 that has material basis in homozygous mutation in the ERLIN2 gene on chromosome 8p11.

Identifier: DOID:0070641
Synonyms: autosomal recessive spastic paraplegia 18; autosomal recessive spastic paraplegia 18B; autosomal recessive spastic paraplegia type 18; IDMDC; intellectual disability, motor dysfunction, and joint contractures; spastic paraplegia 18B
Parent terms: is a autosomal recessive disease; is a hereditary spastic paraplegia 18
Evidence codes: IEA electronic annotation

Associated genes (1):
- Erlin2 (ER lipid raft associated 2): implicated via orthology, IEA based on ERLIN2 (Hsa)
